# NUMB

Organism: Homo sapiens
Source: miEAA, miRTarBase mature

microRNAs (22):
- hsa-let-7c-5p
- hsa-miR-103a-3p
- hsa-miR-107
- hsa-miR-1184
- hsa-miR-1277-5p
- hsa-miR-146a-5p
- hsa-miR-29c-3p
- hsa-miR-31-5p
- hsa-miR-3163
- hsa-miR-335-5p
- hsa-miR-34a-5p
- hsa-miR-375-3p
- hsa-miR-3942-5p
- hsa-miR-4418
- hsa-miR-4496
- hsa-miR-4684-5p
- hsa-miR-4703-5p
- hsa-miR-4738-3p
- hsa-miR-509-3-5p
- hsa-miR-509-5p
- hsa-miR-548av-3p
- hsa-miR-6074
